Organism: Schizosaccharomyces pombe
Source: PomBase single-locus phenotype annotations

Genes whose perturbation gives this phenotype (5):
- och1 (Golgi alpha-1,6-mannosyltransferase Och1): och1delta (deletion, Substance quantification) PMID:19202278
- dsc3 (protein dsc3): dsc3delta (deletion, Western blot assay) PMID:23760507
- alg3 (dolichol-P-Man-dependent alpha(1-3) mannosyltransferase Alg3): alg3delta (deletion, Substance quantification) PMID:20854854
- dsc2 (Dsc E3 ligase complex subunit Dsc2): dsc2delta (deletion, Western blot assay) PMID:23760507
- dsc4 (DSC E3 ubiquitin ligase complex subunit Dsc4): dsc4delta (deletion, Western blot assay) PMID:23760507

Phenotype: abnormal protein N-linked glycosylation during vegetative growth
A cellular process phenotype observed in the vegetative growth phase of the life cycle in which the N-glycosylation of one or more specific proteins, or of specific protein sites, is abnormal. Protein N-linked glycosylation is the addition of a carbohydrate or carbohydrate derivative unit to a protein via the N4 atom of peptidyl-asparagine, the omega-N of arginine, or the N1' atom peptidyl-tryptophan.
Identifier: FYPO:0002447
Synonyms: abnormal protein N-glycosylation during vegetative growth
Parent terms: is a abnormal protein glycosylation during vegetative growth
